# putamen development (GO:0021758)

Organism: Homo sapiens
Source: miEAA, GO Annotations indirect mature

microRNAs (15):
hsa-miR-1273h-3p, hsa-miR-6835-3p, hsa-miR-129-5p, hsa-miR-3678-3p, hsa-miR-450b-5p, hsa-miR-3680-3p, hsa-miR-190a-5p, hsa-miR-4422, hsa-miR-557, hsa-miR-6516-5p, hsa-miR-3613-3p, hsa-miR-548p, hsa-miR-507, hsa-miR-2467-3p, hsa-miR-95-5p
